Organism: Mus musculus
Source: miEAA, GO Annotations indirect mature

microRNAs (1):
mmu-let-7b-5p

microRNA set: norepinephrine binding (GO:0051380)
